Organism: Rattus norvegicus
Source: Rat Genome Database disease ontology annotations
Evidence codes: ISO sequence orthology

Genes annotated directly (1):
- C8b (complement C8 beta chain): ISO from OMIM; ISO from ClinVar PMID:17576681

Disease: type II complement component 8 deficiency
A complement deficiency that is characterized by deficiency of the beta subunit of complement protein 8, which causes increased susceptibility to recurrent bacterial infections, especially to Neisseria meningitidis, and has material basis in autosomal recessive inheritance of mutation in the C8B gene, which produces the beta subunit of complement component 8 important in forming membrane attack complexes.
Identifier: DOID:0060302
Synonyms: C8B deficiency; C8 BETA DEFICIENCY; C8B-RELATED CONDITION; C8D2; C8 deficiency type II; complement component 8B deficiency
Parent terms: is a hypersensitivity reaction type III disease; is a complement deficiency
